# increased acidified compartments

Organism: Caenorhabditis elegans
Source: WormBase phenotype annotations

Animals contain excess acidified intracellular compartments. These compartments are positive for indicators such as Acridine Orange as well as LysoTracker Red, in a lysosome-like manner.

Genes whose perturbation gives this phenotype (1):
- cup-5 (Polycystin cation channel PKD1/PKD2 domain-containing protein): (allele) WBPaper00005190

Identifier: WBPhenotype:0002234
Parent terms: is a cell acidification variant
